Organism: Homo sapiens
Source: miEAA, miRPathDB GO Cellular component mature

microRNAs (15):
- hsa-miR-103a-3p
- hsa-miR-107
- hsa-miR-141-5p
- hsa-miR-192-5p
- hsa-miR-193b-3p
- hsa-miR-195-5p
- hsa-miR-215-5p
- hsa-miR-424-5p
- hsa-miR-4310
- hsa-miR-497-5p
- hsa-miR-519a-3p
- hsa-miR-519b-3p
- hsa-miR-519c-3p
- hsa-miR-6838-5p
- hsa-miR-7157-5p

microRNA set: centralspindlin complex
